Organism: Candida dubliniensis CD36
Source: Gene Ontology annotations
Aspect: molecular function
Evidence codes: IEA electronic annotation

Genes annotated directly (2):
- CD36_19340 (uncharacterized protein): enables, IEA
- CD36_61980 (uncharacterized protein): enables, IEA

GO term: ATP-dependent H2AZ histone chaperone activity
A histone chaperone that mediates the exchange of histone H2A-H2B dimer and histone H2AZ-H2B dimers in a nucleosome, driven by ATP hydrolysis. Some chaperones insert H2AZ-H2B dimers and remove H2A-H2B, while others do the opposite.
Identifier: GO:0140849
Synonyms: ATP-dependent H2A.Z histone chaperone activity
Parent terms: is a ATP-dependent histone chaperone activity
